BL2370 (SYK)
Homo sapiens, Harmonizome dataset NURSA Protein Complexes

Set type: protein complex
Association: protein-protein complex associations by identification of protein in complex recovered using IP-MS
Measurement: protein complex by immuno-precipitation followed by mass spectrometry

Genes (95):
- ACTB (actin beta)
- ACTC1 (actin alpha cardiac muscle 1)
- ACTG1 (actin gamma 1)
- ACTG2 (actin gamma 2, smooth muscle)
- ACTL6A (actin like 6A)
- AKAP8L (A-kinase anchoring protein 8 like)
- ARID1A (AT-rich interaction domain 1A)
- ARID1B (AT-rich interaction domain 1B)
- ASAP2 (ArfGAP with SH3 domain, ankyrin repeat and PH domain 2)
- ATXN1L (ataxin 1 like)
- BCL7C (BAF chromatin remodeling complex subunit BCL7C)
- C4B (complement C4B (Chido/Rodgers blood group))
- DCD (dermcidin)
- DCP1A (decapping mRNA 1A)
- DDB1 (damage specific DNA binding protein 1)
- DDX17 (DEAD-box helicase 17)
- DDX3Y (DEAD-box helicase 3 Y-linked)
- DDX5 (DEAD-box helicase 5)
- DDX6 (DEAD-box helicase 6)
- DEPDC4 (DEP domain containing 4)
- DLAT (dihydrolipoamide S-acetyltransferase)
- DNAH2 (dynein axonemal heavy chain 2)
- DNAJB1 (DnaJ heat shock protein family (Hsp40) member B1)
- DPF2 (double PHD fingers 2)
- EDC3 (enhancer of mRNA decapping 3)
- EDC4 (enhancer of mRNA decapping 4)
- EEF1A1 (eukaryotic translation elongation factor 1 alpha 1)
- EPS15 (epidermal growth factor receptor pathway substrate 15)
- EXOSC10 (exosome component 10)
- EXOSC9 (exosome component 9)
- F3 (coagulation factor III, tissue factor)
- GTF2I (general transcription factor IIi)
- HELLS (helicase, lymphoid specific)
- HNRNPK (heterogeneous nuclear ribonucleoprotein K)
- HNRNPU (heterogeneous nuclear ribonucleoprotein U)
- HSP90AA1 (heat shock protein 90 alpha family class A member 1)
- HSP90AB1 (heat shock protein 90 alpha family class B member 1)
- HSPA1A (heat shock protein family A (Hsp70) member 1A)
- HSPA1B (heat shock protein family A (Hsp70) member 1B)
- HSPA1L (heat shock protein family A (Hsp70) member 1 like)
- HSPA2 (heat shock protein family A (Hsp70) member 2)
- HSPA5 (heat shock protein family A (Hsp70) member 5)
- HSPA6 (heat shock protein family A (Hsp70) member 6)
- HSPA8 (heat shock protein family A (Hsp70) member 8)
- HSPB1 (heat shock protein family B (small) member 1)
- HSPD1 (heat shock protein family D (Hsp60) member 1)
- IDH3G (isocitrate dehydrogenase (NAD(+)) 3 non-catalytic subunit gamma)
- KHDRBS1 (KH RNA binding domain containing, signal transduction associated 1)
- LDB1 (LIM domain binding 1)
- LMNA (lamin A/C)
- MAD1L1 (mitotic arrest deficient 1 like 1)
- MATR3 (matrin 3)
- MKI67 (marker of proliferation Ki-67)
- MTREX (Mtr4 exosome RNA helicase)
- NUCLEOLIN (nucleolin multifunctional protein)
- NUMA1 (nuclear mitotic apparatus protein 1)
- PCBP1 (poly(rC) binding protein 1)
- PCBP2 (poly(rC) binding protein 2)
- PCBP3 (poly(rC) binding protein 3)
- PLEC (plectin)
- PNRC1 (proline rich nuclear receptor coactivator 1)
- PRDX1 (peroxiredoxin 1)
- RAB38 (RAB38, member RAS oncogene family)
- RACGAP1 (Rac GTPase activating protein 1)
- RARS1 (arginyl-tRNA synthetase 1)
- RPS27A (ribosomal protein S27a)
- RUVBL2 (RuvB like AAA ATPase 2)
- SEC16A (SEC16 homolog A, endoplasmic reticulum export factor)
- SMARCA2 (SWI/SNF related BAF chromatin remodeling complex subunit ATPase 2)
- SMARCA4 (SWI/SNF related BAF chromatin remodeling complex subunit ATPase 4)
- SMARCB1 (SWI/SNF related BAF chromatin remodeling complex subunit B1)
- SMARCC1 (SWI/SNF related BAF chromatin remodeling complex subunit C1)
- SMARCC2 (SWI/SNF related BAF chromatin remodeling complex subunit C2)
- SMARCD1 (SWI/SNF related BAF chromatin remodeling complex subunit D1)
- SMARCD2 (SWI/SNF related BAF chromatin remodeling complex subunit D2)
- SMARCD3 (SWI/SNF related BAF chromatin remodeling complex subunit D3)
- SMARCE1 (SWI/SNF related BAF chromatin remodeling complex subunit E1)
- SSBP3 (single stranded DNA binding protein 3)
- SSBP4 (single stranded DNA binding protein 4)
- SYN1 (synapsin I)
- TAOK1 (TAO kinase 1)
- TAOK3 (TAO kinase 3)
- TMPO (thymopoietin)
- TOP2A (DNA topoisomerase II alpha)
- TOP2B (DNA topoisomerase II beta)
- TRIP13 (thyroid hormone receptor interactor 13)
- TUBA1C (tubulin alpha 1c)
- TUBA3E (tubulin alpha 3e)
- TUBA4A (tubulin alpha 4a)
- TUBB (tubulin beta class I)
- TUBB2A (tubulin beta 2A class IIa)
- TUBB4B (tubulin beta 4B class IVb)
- TUBB6 (tubulin beta 6 class V)
- UBQLN1 (ubiquilin 1)
- XPO1 (exportin 1)
